# methylenetetrahydrofolate dehydrogenase (NAD+) activity (GO:0004487)

Organism: Homo sapiens
Source: miEAA, GO Annotations indirect mature

microRNAs (194):
hsa-miR-548a-5p, hsa-miR-6795-5p, hsa-miR-5196-5p, hsa-let-7a-5p, hsa-miR-215-3p, hsa-miR-4452, hsa-miR-5189-5p, hsa-miR-3160-3p, hsa-miR-619-5p, hsa-miR-576-3p, hsa-miR-1285-3p, hsa-miR-4252, hsa-miR-625-5p, hsa-miR-6086, hsa-miR-324-5p, hsa-miR-3668, hsa-miR-6508-3p, hsa-miR-6516-5p, hsa-miR-4687-5p, hsa-miR-548k, hsa-miR-1910-5p, hsa-miR-548aq-5p, hsa-miR-1200, hsa-miR-9-5p, hsa-miR-6840-3p,
hsa-miR-6746-5p, hsa-miR-328-5p, hsa-miR-4640-5p, hsa-miR-6887-5p, hsa-miR-612, hsa-miR-30e-3p, hsa-miR-92a-2-5p, hsa-miR-1-3p, hsa-miR-5683, hsa-miR-3619-5p, hsa-miR-548y, hsa-miR-4999-3p, hsa-miR-3140-5p, hsa-miR-197-3p, hsa-miR-19a-3p, hsa-miR-1910-3p, hsa-miR-548as-3p, hsa-miR-508-5p, hsa-miR-214-3p, hsa-miR-6511a-5p, hsa-miR-8054, hsa-miR-155-5p, hsa-miR-4643, hsa-miR-1324, hsa-miR-30e-5p,
hsa-miR-5588-3p, hsa-miR-548ad-5p, hsa-miR-548bb-5p, hsa-miR-20b-3p, hsa-miR-139-3p, hsa-miR-30d-5p, hsa-miR-500a-3p, hsa-miR-378a-5p, hsa-miR-3192-5p, hsa-miR-6500-3p, hsa-miR-3612, hsa-miR-7109-5p, hsa-miR-425-3p, hsa-miR-558, hsa-miR-4314, hsa-miR-548ay-5p, hsa-miR-204-3p, hsa-miR-4486, hsa-miR-4447, hsa-miR-4747-5p, hsa-miR-186-5p, hsa-miR-3614-5p, hsa-miR-29c-3p, hsa-miR-548aw, hsa-miR-6499-3p,
hsa-miR-548au-5p, hsa-miR-6760-3p, hsa-miR-4680-3p, hsa-miR-4472, hsa-miR-548i, hsa-miR-106b-5p, hsa-miR-5584-3p, hsa-miR-193b-3p, hsa-miR-8485, hsa-miR-16-5p, hsa-miR-4477a, hsa-miR-326, hsa-miR-548h-5p, hsa-miR-939-3p, hsa-miR-373-5p, hsa-miR-7703, hsa-miR-548b-5p, hsa-miR-6134, hsa-miR-548j-5p, hsa-miR-34b-3p, hsa-miR-6512-3p, hsa-miR-6885-5p, hsa-miR-302c-5p, hsa-miR-649, hsa-miR-3165,
hsa-miR-6880-5p, hsa-miR-19b-3p, hsa-miR-877-5p, hsa-miR-195-3p, hsa-miR-766-3p, hsa-miR-4793-3p, hsa-miR-548ar-5p, hsa-miR-6506-5p, hsa-miR-500a-5p, hsa-miR-502-3p, hsa-miR-559, hsa-miR-371a-5p, hsa-miR-96-5p, hsa-miR-377-5p, hsa-miR-6735-3p, hsa-miR-4670-3p, hsa-miR-661, hsa-miR-506-5p, hsa-miR-548g-5p, hsa-miR-421, hsa-miR-616-3p, hsa-miR-4257, hsa-miR-548ag, hsa-miR-6771-5p, hsa-miR-761,
hsa-miR-8071, hsa-miR-4455, hsa-miR-922, hsa-miR-2114-5p, hsa-miR-330-5p, hsa-miR-548aj-5p, hsa-miR-4277, hsa-miR-501-3p, hsa-miR-548c-5p, hsa-miR-4650-5p, hsa-miR-548d-5p, hsa-miR-3617-3p, hsa-miR-6844, hsa-miR-3187-5p, hsa-miR-30a-3p, hsa-miR-495-5p, hsa-miR-568, hsa-miR-30d-3p, hsa-miR-6729-5p, hsa-miR-1827, hsa-miR-548ab, hsa-miR-4649-5p, hsa-miR-378g, hsa-miR-548o-5p, hsa-miR-34a-3p,
hsa-miR-3622b-5p, hsa-miR-371b-5p, hsa-miR-4646-5p, hsa-miR-548f-5p, hsa-miR-382-5p, hsa-miR-616-5p, hsa-miR-6720-5p, hsa-miR-4433a-3p, hsa-miR-17-3p, hsa-miR-744-5p, hsa-miR-574-5p, hsa-miR-548w, hsa-miR-650, hsa-miR-203a-5p, hsa-miR-4291, hsa-miR-501-5p, hsa-miR-2467-3p, hsa-miR-455-3p, hsa-miR-6867-5p, hsa-miR-6804-3p, hsa-miR-7977, hsa-miR-4714-3p, hsa-miR-548ak, hsa-miR-548am-5p, hsa-miR-4487,
hsa-miR-2276-5p, hsa-miR-548av-5p, hsa-miR-1468-3p, hsa-miR-548ap-5p, hsa-miR-372-5p, hsa-miR-4726-5p, hsa-miR-548l, hsa-miR-548x-5p, hsa-miR-3713, hsa-miR-2681-5p, hsa-miR-548p, hsa-miR-6860, hsa-miR-1292-3p, hsa-miR-548q, hsa-miR-548n, hsa-miR-548ae-5p, hsa-miR-4768-3p, hsa-miR-665, hsa-miR-548as-5p
